Signaling by ROBO receptors
Homo sapiens, Harmonizome dataset Reactome Pathways 2024

Link: https://reactome.org/PathwayBrowser/#/R-HSA-376176
Set type: pathway
Association: protein-pathway associations from curated pathways
Measurement: association by literature curation

Genes (205):
ABL1, ABL2, ADRM1, AKAP5, ARHGAP39, CAP1, CAP2, CASC3, CDC42, CLASP1, CLASP2, COL4A5, CUL2, CXCL12, CXCR4, DAG1, DCC, EIF4A3, EIF4G1, ELOB, ELOC, ENAH, ETF1, EVL, FAU,
FLRT3, GPC1, GSPT1, GSPT2, HOXA2, ISL1, LDB1, LHX2, LHX3, LHX4, LHX9, MAGOH, MAGOHB, MSI1, MYO9B, NCBP1, NCBP2, NCK1, NCK2, NELL2, NRP1, NTN1, PABPC1, PAK1, PAK2,
PAK3, PAK4, PAK5, PAK6, PFN1, PFN2, PPP3CB, PRKACA, PRKACB, PRKACG, PRKAR2A, PRKCA, PSMA1, PSMA2, PSMA3, PSMA4, PSMA5, PSMA6, PSMA7, PSMB1, PSMB2, PSMB3, PSMB4, PSMB5, PSMB6,
PSMB7, PSMC1, PSMC2, PSMC3, PSMC4, PSMC5, PSMC6, PSMD1, PSMD11, PSMD12, PSMD13, PSMD14, PSMD2, PSMD3, PSMD6, PSMD7, PSMD8, RAC1, RBM8A, RBX1, RHOA, RNPS1, ROBO1, ROBO2, ROBO3,
RPL10, RPL10A, RPL10L, RPL11, RPL12, RPL13, RPL13A, RPL14, RPL15, RPL17, RPL18, RPL18A, RPL19, RPL21, RPL22, RPL22L1, RPL23, RPL23A, RPL24, RPL26, RPL26L1, RPL27, RPL27A, RPL28, RPL29,
RPL3, RPL30, RPL31, RPL32, RPL34, RPL35, RPL35A, RPL36, RPL36A, RPL36AL, RPL37, RPL37A, RPL38, RPL39, RPL39L, RPL3L, RPL4, RPL41, RPL5, RPL6, RPL7, RPL7A, RPL8, RPL9, RPLP0,
RPLP1, RPLP2, RPS10, RPS11, RPS12, RPS13, RPS14, RPS15, RPS15A, RPS16, RPS17, RPS18, RPS19, RPS2, RPS20, RPS21, RPS23, RPS24, RPS25, RPS26, RPS27, RPS27A, RPS27L, RPS28, RPS29,
RPS3, RPS3A, RPS4X, RPS4Y1, RPS4Y2, RPS5, RPS6, RPS7, RPS8, RPS9, RPSA, SEM1, SLIT1, SLIT2, SLIT3, SOS1, SOS2, SRC, SRGAP1, SRGAP2, SRGAP3, UBA52, UBB, UBC, UPF2,
UPF3A, UPF3B, USP33, VASP, ZSWIM8
